positive regulation of calcineurin-NFAT signaling cascade
Bos taurus, Gene Ontology annotations

Any process that activates or increases the frequency, rate or extent of signaling via the calcineurin-NFAT signaling cascade.

Identifier: GO:0070886
Synonyms: positive regulation of calcineurin-NFAT signalling cascade; up regulation of calcineurin-NFAT signaling cascade; up-regulation of calcineurin-NFAT signaling cascade; upregulation of calcineurin-NFAT signaling cascade
Parent terms: is a regulation of calcineurin-NFAT signaling cascade; is a positive regulation of calcineurin-mediated signaling
Regulates: positively regulates calcineurin-NFAT signaling cascade
Aspect: biological process
Evidence codes: IBA biological aspect of ancestor; IEA electronic annotation; ISS sequence or structural similarity

Genes annotated directly (7):
- C28H10orf71 (chromosome 28 C10orf71 homolog): involved in, IBA
- CHP2 (calcineurin like EF-hand protein 2): involved in, IBA; IEA
- CIB1 (calcium and integrin binding 1): involved in, IBA; IEA
- IGF1 (insulin like growth factor 1): involved in, IEA
- LMCD1 (LIM and cysteine rich domains 1): involved in, ISS; IBA; IEA
- PTBP1 (polypyrimidine tract binding protein 1): involved in, IEA
- SLC9A1 (solute carrier family 9 member A1): involved in, IEA
